iModulon: ExuR/FucR iModulon
Species: Escherichia coli K-12 MG1655
Database: iModulonDB, dataset precise278
Regulator: ExuR or FucR
Function: D-galacturonate and L-fucose catabolism
Category: Carbon Source Utilization
Overlap with the known regulon: precision 67%, recall 62%
Method: independent component analysis of an RNA expression compendium
Expression variance explained: 0.00%

Member genes:
- yagE (b0268): CP4-6 prophage; putative 2-keto-3-deoxygluconate aldolase [Amino acid transport and metabolism]
- yagF (b0269): CP4-6 prophage; D-xylonate dehydratase [Amino acid transport and metabolism]
- uxaB (b1521): tagaturonate reductase [Carbohydrate transport and metabolism]
- yeiQ (b2172): putative dehydrogenase, NAD-dependent [Carbohydrate transport and metabolism]
- fucO (b2799): L-1,2-propanediol oxidoreductase [Energy production and conversion]
- fucA (b2800): L-fuculose-phosphate aldolase [Carbohydrate transport and metabolism]
- fucP (b2801): L-fucose:H(+) symporter [Inorganic ion transport and metabolism]
- fucI (b2802): L-fucose isomerase [Carbohydrate transport and metabolism]
- fucK (b2803): L-fuculokinase [Nucleotide transport and metabolism]
- fucU (b2804): L-fucose mutarotase [Carbohydrate transport and metabolism]
- yqhD (b3011): NADPH-dependent aldehyde reductase YqhD [Energy production and conversion]
- uxaA (b3091): D-altronate dehydratase [Carbohydrate transport and metabolism]
- uxaC (b3092): D-glucoronate/D-galacturonate isomerase [Carbohydrate transport and metabolism]
- exuT (b3093): hexuronate transporter [Inorganic ion transport and metabolism]
- pgi (b4025): glucose-6-phosphate isomerase [Nucleotide transport and metabolism]
